# regulation of mRNA processing

Organism: Macaca mulatta
Source: Gene Ontology annotations
Aspect: biological process
Evidence codes: IBA biological aspect of ancestor; IEA electronic annotation

Any process that modulates the frequency, rate or extent of mRNA processing, those processes involved in the conversion of a primary mRNA transcript into a mature mRNA prior to its translation into polypeptide.

Genes annotated directly (6):
- NCBP1 (nuclear cap binding protein subunit 1): involved in, IBA
- DHX9 (DExH-box helicase 9): involved in, IBA; IEA
- PTCD2 (pentatricopeptide repeat domain 2): involved in, IEA; IBA
- SRPK1 (SRSF protein kinase 1): involved in, IBA; IEA
- SRPK3 (SRSF protein kinase 3): involved in, IBA
- SRPK2 (SRSF protein kinase 2): involved in, IBA

Genes annotated directly: involved in, IEA (5):
- HDAC7 (histone deacetylase 7)
- IWS1 (interacts with SUPT6H, CTD assembly factor 1)
- KAT8 (lysine acetyltransferase 8)
- RBM8A (RNA binding motif protein 8A)
- SAP18 (Sin3A associated protein 18)

Further genes annotated to more specific terms (86):
A0A5F7ZPQ2 AHCYL1 ARGLU1 C1QBP CCNL1 CCNL2 CDC73 CDK11 CDK9 CELF2 CELF3 CELF4 CELF5 CELF6 CLP1 CSTF1 CSTF2 CSTF3 DDX17 DDX5 DHX36 FMR1 H1-2 H1-3 HNRNPA1
HNRNPK HNRNPL HNRNPU JMJD6 KHDRBS1 KHDRBS2 KHDRBS3 LARP7 LOC701413 LOC713490 METTL16 MXRA7 NCBP2 NOVA1 NOVA2 NSRP1 NUP98 PCBP4 PRDX6 PTBP1 PUF60 QKI RBFOX1 RBFOX2 RBFOX3
RBM11 RBM15 RBM15B RBM20 RBM23 RBM24 RBM25 RBM39 RBM47 RBM5 RBM7 REST RPS6KB1 SAP30BP SNW1 SON SRRM1 SRRM4 SRSF10 SRSF12 SRSF3 SRSF4 SRSF6 SRSF7 SRSF8
SRSF9 THRAP3 THUMPD2 TIA1 TIAL1 TRA2B U2AF2 WTAP YTHDC1 ZBTB7A ZFP36L1

Identifier: GO:0050684
Parent terms: is a regulation of mRNA metabolic process
Regulates: regulates mRNA processing
Child terms with annotated genes: regulation of mRNA 3'-end processing (11); regulation of mRNA splicing, via spliceosome (79); positive regulation of mRNA processing (12); negative regulation of mRNA processing (11)
